# plasma membrane (part 2 of 7)

Organism: Mus musculus
Source: Gene Ontology annotations
Aspect: cellular component
Further genes annotated only to more specific terms: 619
Evidence codes: EXP inferred from experiment; IBA biological aspect of ancestor; IC inferred by curator; IDA direct assay; IEA electronic annotation; IGI genetic interaction; IMP mutant phenotype; IPI physical interaction; ISA sequence alignment; ISM sequence model; ISO sequence orthology; ISS sequence or structural similarity; NAS non-traceable author statement; TAS traceable author statement

The membrane surrounding a cell that separates the cell from its external environment. It consists of a phospholipid bilayer and associated proteins.

Genes annotated directly, continued:
- Chrna7: is active in, IDA (part of macrophage) PMID:16025117; IBA; ISO | located in, EXP PMID:32783947; ISO; IEA
- Chrnb1 (cholinergic receptor nicotinic beta 1 subunit): is active in, IBA | located in, IDA PMID:12388596; IEA
- Chrnb2: is active in, IBA | located in, IDA PMID:15741168; IDA PMID:26276394; ISS; IEA; 1 more
- Chrnb4: is active in, IBA; IEA; ISO | located in, ISS; IEA; ISO PMID:19474315
- Chrnd: is active in, IBA | located in, IDA PMID:12388596; IEA; ISO
- Chrng: is active in, IBA | located in, IDA PMID:12388596; IEA
- Cish: located in, IDA PMID:12618484
- Clca2: is active in, IBA | located in, IDA PMID:15284223; IEA; ISO
- Clca3a1: is active in, IBA | located in, IDA PMID:4309975; IEA
- Clca4a (chloride channel accessory 4A): is active in, IBA | located in, IDA PMID:15284223; IEA
- Clcn2: is active in, IBA | located in, EXP PMID:22405205; ISS; IEA; ISO
- Clcn3: is active in, IBA | located in, EXP PMID:24603049; EXP PMID:26342074; IDA PMID:26342074; IDA PMID:24603049; 3 more
- Cldn1: is active in, IBA | located in, IDA PMID:11889141; IDA (part of skin) PMID:15775979; TAS; IEA; 1 more
- Cldn10: is active in, IBA | located in, EXP PMID:16804102; IDA (part of respiratory tract epithelial cell) PMID:18757308; EXP PMID:19383724; EXP PMID:20460438; 3 more
- Cldn11: is active in, IBA | located in, TAS PMID:10612400; ISS; IEA; ISO
- Cldn14: is active in, IBA | located in, IDA PMID:17130295; IEA
- Cldn16: is active in, IBA | located in, EXP PMID:28028216; IEA; ISO
- Cldn18: is active in, IBA | located in, EXP PMID:11585919; IDA PMID:29400695; IEA
- Cldn19: is active in, IBA | located in, IDA PMID:25678664; IEA; ISO
- Cldn2 (claudin 2): is active in, IBA | located in, EXP PMID:11934881; IEA; ISO
- Cldn3: is active in, IBA | located in, IDA PMID:24588076; EXP PMID:9892664; IEA; ISO
- Cldn4: is active in, IBA | located in, IDA (part of skin) PMID:15775979; EXP PMID:20921420; IEA; ISO
- Cldn5 (claudin 5): is active in, IBA | located in, IDA PMID:25978380; IEA; ISO
- Cldn6: is active in, IBA | located in, IDA PMID:12060405; IDA PMID:17130295; IEA; ISO
- Cldn7: is active in, IBA | located in, IDA (part of epithelial cell; part of Brunner's gland) PMID:16651389; ISS; IEA; ISO
- Cldn8: is active in, IBA | located in, EXP PMID:20921420; IEA
- Cldn9: is active in, IBA | located in, IDA PMID:17130295; ISS; IEA; ISO
- Clec12a: is active in, IDA PMID:34638548; IBA; ISO | located in, IEA; ISO
- Clec1b: is active in, IBA | located in, IDA PMID:10671229
- Clec2d: located in, TAS PMID:11398965; EXP PMID:16751398; IEA; ISO
- Clec2h: located in, TAS PMID:11398965; IEA; ISO
- Clec4d: is active in, IEA; ISO | located in, IDA PMID:23602766; IEA
- Clec4e: is active in, IDA PMID:18490740 | located in, IEA; ISO
- Clec4f: located in, IDA (part of Kupffer cell; part of liver sinusoid) PMID:23762286
- Clec4g: located in, IDA PMID:19632227; ISS; IEA; ISO
- Clec4n: is active in, ISS; IEA; ISO | located in, TAS; ISS; IEA
- Clec5a: located in, EXP PMID:19074552; IEA; ISO
- Clec7a: is active in, ISO | located in, EXP PMID:10779524; EXP PMID:15213161; TAS; IEA; 1 more
- Clic5: located in, TAS; ISO
- Clip3: located in, IDA PMID:19139280; IEA; ISO
- Clrn1: located in, ISS; IEA; ISO; ISO PMID:19423712
- Cltb: is active in, IBA | located in, IDA PMID:20427320; IEA; ISO
- Cltrn: is active in, IBA | located in, EXP PMID:16330324; EXP PMID:17167413; IDA PMID:21907142; IEA; 1 more
- Cmklr2 (chemerin chemokine-like receptor 2): is active in, IBA | located in, EXP PMID:29799787; ISS; IEA; ISO
- Cnga2: is active in, IBA | located in, TAS; ISO; IEA
- Cnga3: is active in, IBA | located in, IDA (part of retinal cone cell) PMID:10813773; ISS; IEA; ISO
- Cngb3 (cyclic nucleotide gated channel beta 3): is active in, IBA | located in, IC PMID:10662822; ISS; IEA; ISO
- Cnnm1: is active in, IBA | located in, IDA (part of neuron; part of hippocampus) PMID:14723793; IEA
- Cnnm2 (cyclin M2): is active in, IBA | located in, IDA PMID:24706765; IEA
- Cnr1: is active in, IBA | located in, EXP PMID:15864349; EXP PMID:25707796; EXP PMID:27828947; IEA; 1 more
- Cntn6: is active in, IBA | located in, IDA PMID:25074942; TAS; IEA
- Cntnap4 (contactin associated protein-like 4): is active in, IBA | located in, IDA PMID:25279559
- Col13a1: located in, EXP PMID:9624150; IEA; ISO
- Col25a1: located in, IEA; ISO PMID:11927537
- Coro1a: is active in, IBA | located in, IDA PMID:15800061; IDA PMID:18199416; IEA; ISO
- Coro1b: is active in, IBA | located in, ISO | part of, IEA
- Coro1c: is active in, IBA | located in, EXP PMID:19651142; EXP PMID:22364218; EXP PMID:25074804; EXP PMID:25925950; 2 more
- Cpd: located in, EXP PMID:9490632; IEA
- Cplx3: located in, IDA PMID:15911881; IEA
- Cplx4: located in, EXP PMID:15911881; IEA
- Cpne2: is active in, IBA | located in, IDA PMID:21087455; EXP PMID:26175110; IEA
- Cpne6: is active in, IBA | located in, IDA PMID:21087455; EXP PMID:26175110; IEA
- Cps1: located in, EXP PMID:34799567; IEA
- Crb1: is active in, IBA | located in, IDA PMID:16885194
- Crcp: located in, EXP PMID:10903324; IEA
- Crhr2: is active in, IBA; ISO | located in, EXP PMID:19246489; IEA; ISO
- Cripto: located in, IDA PMID:10640699; TAS PMID:11992720; TAS; IEA; 1 more
- Crtam: is active in, IBA | located in, IDA PMID:15811952; IDA PMID:18329370; IDA PMID:19752223; IDA PMID:24687959; 4 more
- Cryab: located in, IDA PMID:14627610; IEA; ISO
- Csf1r: is active in, IBA | located in, IDA (part of macrophage; part of bone marrow) PMID:15860730; IDA (part of osteoclast) PMID:22451653; TAS; IEA; 1 more
- Csf2ra: located in, EXP PMID:17694571; IDA PMID:17694571; IEA
- Csf2rb2: is active in, ISO | located in, IDA PMID:1695379
- Csk: is active in, IBA | located in, TAS PMID:12612075; IEA; ISO
- Csmd3: located in, IDA PMID:27033969; IEA
- Cspg4: is active in, IBA | located in, IDA PMID:11668599; EXP PMID:12458226; IEA; ISO
- Cspg5: located in, EXP PMID:10617623; IEA; ISO
- Ctnna1: located in, EXP PMID:1924379; IDA PMID:8853988; TAS; IEA; 1 more
- Ctnna2: located in, EXP PMID:16457793; IEA
- Ctnnb1 (catenin beta 1): located in, IDA (part of lactocyte) PMID:12040017; IDA (part of trophectodermal cell; part of trophectoderm) PMID:16418220; IDA (part of hepatocyte; part of liver) PMID:16740478; IDA (part of neural stem cell; part of cerebral cortex ventricular layer) PMID:16858399; 10 more
- Ctnnd1: is active in, IBA | located in, IDA PMID:17344476; IDA PMID:19267394; TAS; IEA; 1 more
- Ctns: located in, ISO; ISO PMID:18337546
- Cx3cl1: is active in, ISS | located in, IDA (part of neuron) PMID:28612258; EXP PMID:9177350; IEA; ISO
- Cx3cr1: is active in, IEA; ISO | located in, EXP PMID:10187784; IEA; ISO
- Cxadr (coxsackie virus and adenovirus receptor): located in, EXP PMID:15533241; ISS; IEA; ISO
- Cxcr4: is active in, ISO | located in, IDA PMID:20376365; EXP PMID:8962122; EXP PMID:9295051; ISS; 2 more
- Cybb: is active in, IBA | located in, IDA (part of blood vessel endothelial cell; part of cerebral cortex) PMID:15499027; IDA (part of blood vessel endothelial cell; part of arteriole endothelium) PMID:15499027; ISS; IEA; 1 more
- Cysltr1: is active in, IBA | located in, IDA PMID:11226226; IEA
- Cyth1: is active in, IBA | located in, IDA PMID:29420262; ISS; IEA; ISO
- Cyth2: is active in, IDA PMID:30151872 | located in, ISO; ISS; IEA
- Cyth3: is active in, IBA | located in, IDA PMID:10605025; IEA; ISO
- Dab2: located in, IDA (part of embryo) PMID:21146513; ISO
- Dab2ip: located in, IDA PMID:19948740; IDA PMID:23056358; IEA; ISO
- Dag1: located in, IDA (part of smooth muscle cell; part of coronary artery) PMID:10481911; IDA (part of cardiac muscle cell) PMID:10481911; IDA PMID:10988290; IDA PMID:11430802; 5 more
- Dagla: located in, IDA PMID:17584991; IEA; ISO
- Dbn1 (drebrin 1): located in, IDA (part of astrocyte) PMID:15084279
- Ddn: located in, IDA (part of podocyte; part of glomerular tuft) PMID:21911934
- Ddr1: is active in, IBA | located in, IDA (part of mesangial cell) PMID:12397034; IEA; ISO
- Def6: located in, EXP PMID:12648457; IEA; ISO
- Dennd4c: located in, IDA PMID:21454697; IEA
- Dgka: is active in, IBA | located in, IDA PMID:12832407
- Dgkb: is active in, IBA | located in, IDA PMID:12832407; EXP PMID:20657643; IEA; ISO
- Dgkh: is active in, IBA | located in, IDA PMID:27643686; IEA; ISO
- Diaph1: located in, EXP PMID:9214622; IEA
- Dkk1: located in, IEA; ISO PMID:16263759
- Dlg1: located in, IDA PMID:15277200; IDA PMID:16882004; TAS; ISS; 2 more
- Dlg2: located in, IDA PMID:29703139; IDA (part of adipocyte) PMID:29703139; IEA; ISO
- Dlg3: located in, IDA PMID:21920314; TAS
- Dlg4: located in, IDA PMID:11483650; IDA (part of retinal cone cell; part of retina) PMID:16520334; IDA (part of retinal rod cell; part of retina) PMID:16520334; TAS; 3 more
- Dll1: is active in, IBA | located in, EXP PMID:12794186; IDA PMID:16000382; TAS; IEA
- Dll3: is active in, IBA | located in, IDA (part of oocyte) PMID:34635817
- Dll4: is active in, IBA | located in, TAS; IEA; ISS PMID:10837024
- Dmd: located in, IDA PMID:14627610; IDA PMID:17164264
- Dmpk: located in, IDA PMID:18729234; IEA
- Dnajc1: located in, IDA PMID:22837305
- Dnm1l: located in, EXP PMID:29853636; IEA
- Doc2b: located in, IDA PMID:19033398; IEA; ISO
- Dock8: located in, EXP PMID:22461490; IEA; ISO
- Dpep3: is active in, IBA | located in, IDA PMID:21724266
- Dpp10: is active in, IBA | located in, IDA PMID:22311982; IEA; ISO
- Dpp6 (dipeptidylpeptidase 6): is active in, IBA | located in, IDA PMID:22311982; IEA; ISO
- Drd1 (dopamine receptor D1): is active in, IBA | located in, IDA PMID:24550737; IEA; ISS; ISO
- Drd2: is active in, IDA PMID:8530376; IBA; ISO | located in, ISS; IEA; ISO
- Drd3: is active in, IBA | located in, IDA PMID:16386234; IDA (part of oligodendrocyte; part of telencephalon) PMID:9651217; IEA; ISO
- Drp2: is active in, IBA | located in, IDA PMID:11430802; EXP PMID:22764250; EXP PMID:23152929; IEA; 1 more
- Dsc3: located in, IDA (part of trophectodermal cell; part of trophectoderm) PMID:16418220; IEA; ISO
- Dscam: is active in, IBA | located in, IDA PMID:19196994; TAS; IEA
- Dscaml1: is active in, IBA | located in, ISS; IEA; ISO; ISO PMID:11453658
- Dsg1a: located in, IDA PMID:12093888; IEA; ISS; ISO
- Dsg1b: located in, EXP PMID:12631242; IEA; ISO
- Dsg3: located in, TAS PMID:10949543; IDA PMID:9701552; IEA; ISO
- Dsp (desmoplakin): is active in, IBA | located in, EXP PMID:21285247; IDA PMID:22515648; IDA PMID:26403541; EXP PMID:9864371; 2 more
- Dspp: located in, ISO (part of ureteric bud) PMID:23525114
- Dstyk (dual serine/threonine and tyrosine protein kinase): located in, EXP PMID:23862974; IEA
- Dtnbp1: is active in, IBA | located in, IDA PMID:11316798
- Duox1: is active in, IBA | located in, IDA PMID:20233719; IEA; ISO
- Duoxa1: located in, IDA PMID:20233719; ISO
- Dvl1: located in, IDA PMID:12138115; IEA
- Dvl2: located in, IDA (part of auditory hair cell; part of organ of Corti) PMID:16116426; IDA (part of neurecto-epithelial cell; part of neural tube) PMID:16571627; IDA (part of embryo) PMID:17005174; EXP PMID:17199046; 4 more
- Dysf (dysferlin): located in, IDA PMID:20724702; IDA PMID:24784578; ISS; IEA; 1 more
- Ecel1: is active in, IBA | located in, ISS PMID:10759559
- Ecscr: is active in, IBA | located in, IDA PMID:19416853; IEA; ISO; ISO PMID:19416853
- Eda: located in, IDA PMID:10534613; IEA
- Edar: is active in, IBA | located in, IDA (part of epithelial cell; part of submandibular gland epithelium) PMID:12629675
- Ednra: is active in, IDA PMID:30990108; IBA | located in, IEA; ISO
- Eed: is active in, ISO PMID:20080539
- Eef1a1: located in, IDA PMID:21689717; ISS; IEA; ISO
- Efna1: is active in, IBA | located in, IDA PMID:18794797; ISS; IEA; ISO
- Efna5: is active in, IDA PMID:17448994; IBA; IEA; ISO | located in, IEA
- Efnb1: is active in, IBA | located in, EXP PMID:7929389; TAS; ISS; IEA; 1 more
- Efnb2: is active in, IBA; ISO | located in, IDA PMID:15223334; TAS; ISS; IEA; 1 more
- Efr3a: is active in, IBA | located in, IDA PMID:15363888; IEA; ISO
- Efr3b: is active in, IDA PMID:38190534; IBA | located in, ISS; IEA; ISO
- Efs: colocalizes with, IBA
- Egf (epidermal growth factor): is active in, IBA | located in, IDA PMID:17626015; TAS
- Egfr: is active in, IDA PMID:15383614; IDA PMID:21897861; IDA PMID:21946538; IDA PMID:28494873; 12 more | located in, IDA PMID:7641815; ISS; IEA; ISO
- Ehd1: is active in, IBA | located in, IDA PMID:15247266; IDA PMID:21177873; IEA; ISO
- Ehd2: is active in, IBA | located in, EXP PMID:14676205; IDA PMID:15247266; IDA PMID:21177873; IEA; 1 more
- Ehd4 (EH-domain containing 4): is active in, IBA | located in, EXP PMID:21177873; IEA
- Eif2b1 (eukaryotic translation initiation factor 2B, subunit alpha): located in, IEA; ISO PMID:9235896
- Elmo1: is active in, IBA | located in, IEA; ISO; ISS PMID:11595183
- Emp2: colocalizes with, IDA PMID:12189152 | located in, IEA; ISO
- Eng: located in, EXP PMID:8125301; IEA; ISO
- Enho: is active in, IBA | located in, IDA PMID:25074942
- Enpep (glutamyl aminopeptidase): is active in, IBA | located in, TAS PMID:14998491; ISS; IEA; ISO
- Enpp1: is active in, IDA PMID:12533192; IBA; ISO PMID:25644539 | located in, EXP PMID:1647027; IDA PMID:3104326; EXP PMID:3917281; IEA; 2 more
- Enpp2: located in, ISS PMID:10473125
- Enpp3: is active in, IEA; ISO | located in, EXP PMID:25692702; IEA; ISO
- Enpp5: is active in, IBA | located in, ISO; IEA; ISA PMID:11027689
- Enpp6: is active in, IBA | located in, IDA PMID:15788404; IEA; ISO
- Entpd2: is active in, IBA | located in, IDA PMID:23010799; ISS; IEA; ISO
- Entpd3: is active in, IBA | located in, IDA PMID:15130768; IEA; ISO
- Epb41l5: located in, IDA PMID:17920587; IDA PMID:18794329; IEA; ISO
- Epha3: is active in, IBA; ISO | located in, TAS; IEA; ISS; ISO
- Epha4: is active in, IBA | located in, IDA PMID:17143272; TAS; IEA; ISO
- Epha5: is active in, IDA PMID:17448994; IBA | located in, ISS; IEA; ISO
- Epha7: is active in, IBA | located in, IC PMID:11089974; IEA; ISO
- Epha8: is active in, IBA | located in, IDA PMID:9053851; IEA
- Ephb1: is active in, IBA | located in, TAS PMID:11532925; IEA; ISS; ISO
- Ephb2: is active in, IBA | located in, TAS PMID:11532925; IDA PMID:8689685; TAS; IEA; 1 more
- Ephb3: is active in, IBA | located in, TAS PMID:11532925; IEA; ISS; ISO
- Ephb4: is active in, ISS; IBA; IEA; ISO | located in, IEA; ISS; ISO
- Epor: is active in, IDA PMID:8341708 | located in, EXP PMID:2175360; TAS; IEA; ISO
- Eprs1: located in, IDA PMID:28178239
- Eps15: is active in, IBA | located in, IDA PMID:17626015; IEA; ISO
- Eqtn: is active in, IBA | located in, IDA PMID:16831425; IDA PMID:19605790; IEA
- Erbb2: is active in, IDA PMID:12621152; IDA PMID:19029950; IDA PMID:21897861; IDA PMID:8702723; 4 more | located in, IDA PMID:23553667; ISS; IEA; ISO
- Erbb3 (erb-b2 receptor tyrosine kinase 3): is active in, IDA PMID:8702723; IDA PMID:9742126; IBA | located in, IEA; ISO
- Erbb4: is active in, IDA PMID:12621152; IDA PMID:19793984; IDA PMID:23033483; IDA (part of postsynaptic density membrane) PMID:24218551; 10 more | located in, IEA
- Eri3: located in, TAS PMID:11571277
- Ermap: located in, ISS; IEA; ISO; ISO PMID:11549310
- Errfi1: located in, IDA PMID:16648858; IEA
- Esam: is active in, IBA | located in, IDA PMID:11279107; ISS; IEA; ISO
- Evc: located in, EXP PMID:21356043; IEA
- Evc2: located in, EXP PMID:21356043; IEA
- Exoc7: located in, EXP PMID:12687004; TAS; IEA
- Extl3: is active in, IDA (part of keratinocyte) PMID:27830702; ISO; ISS PMID:19158046 | located in, ISS; IEA
- Ezr: is active in, IBA | located in, IDA (part of epithelial cell of lung) PMID:21377456; IDA PMID:24385580; ISS; IEA; 1 more
- Fam168b: located in, EXP PMID:20716133; IEA; ISO
- Fat1: is active in, IDA (part of epithelial cell; part of camera-type eye; part of lens of camera-type eye; part of epithelium of lens) PMID:26114487; IBA | located in, IEA; ISO
- Fbxw7as1: located in, EXP PMID:16293765; ISS; IEA; ISO
- Fcamr (Fc receptor, IgA, IgM, high affinity): is active in, IBA | located in, EXP PMID:11062505; IEA
- Fcer1a: located in, IDA PMID:2527850; ISS; IEA; ISO
- Fcer1g: located in, IDA PMID:23602766; IDA PMID:2527850; TAS; IEA; 1 more
- Fcgr2b: located in, IDA (part of Purkinje cell; part of cerebellar cortex; part of dendritic spine; part of Purkinje cell; part of cerebellar cortex) PMID:17502348; IDA (part of Bergmann glial cell; part of cerebellar cortex) PMID:17502348; IDA PMID:28389502; IC PMID:8552190; 2 more
- Fcgr3: located in, EXP PMID:17558411; IEA; ISO
- Fcgr4: located in, EXP PMID:16039578; EXP PMID:17558411; IDA PMID:28389502; IEA; 1 more
- Fcho2: is active in, IBA | located in, IDA PMID:20448150
- Fcmr: is active in, IBA | located in, EXP PMID:22988094; EXP PMID:25732732; IDA PMID:28135254; IEA; 1 more
- Fcrl1: located in, EXP PMID:31328160; IEA
- Fcrl5: is active in, ISO | located in, IDA (part of B cell) PMID:23509253; IEA; ISO
- Fer1l5: located in, IDA PMID:33182221; IEA
- Fer1l6: located in, IDA PMID:30516436; IEA
- Ffar1 (free fatty acid receptor 1): is active in, IBA | located in, EXP PMID:16044321; IDA PMID:24130766; ISS; IEA; 1 more
- Ffar2: is active in, IDA PMID:26075576; IBA | located in, ISS; IEA; ISO
- Ffar4: is active in, IBA | located in, IDA PMID:15619630; IDA PMID:20813258; EXP PMID:26873857; EXP PMID:27852822; 3 more
- Fgf13: located in, IDA PMID:21817159
- Fgfr1 (fibroblast growth factor receptor 1): is active in, IBA | located in, IPI with UniProtKB:P09038 PMID:2161540; TAS; ISS; IEA; 1 more
- Fgfrl1: is active in, IBA | located in, IDA PMID:12813049; IEA; ISO; ISA PMID:11418238
- Fgr: is active in, IBA | located in, IDA PMID:15561106; IDA PMID:21746961; IEA; ISO
- Flot1: is active in, IBA | located in, IDA PMID:12370178; ISS; IEA; ISO
- Flrt1: located in, IDA PMID:16872596; EXP PMID:20421966; EXP PMID:22405201; IEA
- Flrt2: located in, IDA PMID:16872596; EXP PMID:22405201; EXP PMID:24585683; EXP PMID:25374360; 1 more
- Flrt3: located in, IDA PMID:16872596; EXP PMID:21673655; IDA PMID:22405201; IDA PMID:24560577; 4 more
- Flt4: is active in, IBA | located in, EXP PMID:20445537; TAS; IEA; ISO
- Flvcr1: is active in, IEA; ISO | located in, EXP PMID:23187127; IDA PMID:23187127; IEA; ISO
- Flvcr2 (feline leukemia virus subgroup C cellular receptor 2): is active in, IDA PMID:38302740; IDA PMID:38693257; IEA; ISO | located in, IEA; ISO
- Fmn2: located in, EXP PMID:21705804; IEA; ISO
- Fmnl1: located in, IDA PMID:21148482; IEA
- Fmr1 (fragile X messenger ribonucleoprotein 1): located in, EXP PMID:24709664; IEA
- Fndc1: located in, ISO PMID:19723622
- Fndc4: is active in, IBA | located in, IDA PMID:12384288
- Fndc5: is active in, IBA | located in, IDA PMID:12384288; ISS; IEA; ISO
- Folh1: is active in, IBA | located in, IDA PMID:11210180; ISS; IEA; ISO
- Folr1: is active in, IDA PMID:1894617; IBA | located in, ISS; IEA; ISO
- Fpr-rs7: is active in, IBA | located in, IC PMID:22859307
- Fpr1: is active in, IBA | located in, EXP PMID:8244972; IEA; ISO
- Fras1: located in, EXP PMID:12766769; IEA
- Frrs1l: located in, IEA; ISO PMID:29276473
- Frs2: located in, IDA (part of early embryonic cell (metazoa); part of embryo) PMID:15736129; IDA PMID:9182757; IEA
- Fshr: is active in, IBA | located in, IDA PMID:37914684; ISS; IEA; ISO
- Fxyd5: located in, IDA PMID:16148001; IEA; ISO
- Fxyd7: located in, EXP PMID:12093728; EXP PMID:15133029; IEA; ISO
- Fyb1: is active in, IBA | located in, IDA PMID:17403904; IEA
- Fyn: is active in, IBA | located in, IDA PMID:10557075; EXP PMID:12218089; EXP PMID:14645715; TAS; 2 more
- Fzd1: is active in, IBA | located in, EXP PMID:15923619; IEA; ISO
- Fzd10: located in, EXP PMID:15923619; IEA
- Fzd3: is active in, IBA | located in, IDA PMID:15035989; IDA (part of spinal cord) PMID:19966784; IDA (part of cochlear inner hair cell) PMID:20016102; TAS; 2 more
- Fzd4: is active in, IBA | located in, IDA PMID:15035989; IDA PMID:18156211; IMP PMID:18156211; TAS; 2 more
- Fzd5: is active in, IBA | located in, IDA PMID:11520064; IDA PMID:16890161; EXP PMID:20530549; IEA; 1 more
- Fzd6: is active in, IBA | located in, IDA PMID:31073040; TAS; IEA; ISO
- Fzd7: is active in, IBA | located in, EXP PMID:10097073; EXP PMID:15353129; IDA PMID:18156211; IMP PMID:18156211; 4 more
- Fzd8: is active in, IBA | located in, IDA PMID:15035989; TAS; IEA
- Fzd9: located in, IDA PMID:10198163; IDA PMID:24860427; IEA; ISO
- Gabarap: located in, IDA PMID:10900017
- Gabbr1: located in, EXP PMID:20400944; ISS; IEA; ISO
- Gabbr2: located in, EXP PMID:20400944; ISS; IEA; ISO
- Gabra1: is active in, IBA | located in, EXP PMID:25422464; IDA PMID:25579817; IEA; ISO
- Gabra2: is active in, IBA | located in, EXP PMID:11528422; EXP PMID:28978485; IEA
- Gabra4: is active in, IBA | located in, EXP PMID:17005728; IEA
- Gabrb3: is active in, IBA | located in, EXP PMID:28978485; ISO; ISS; IEA
- Gabre: is active in, IBA | located in, ISS PMID:10804200
- Gabrg2: is active in, IBA | located in, IMP PMID:18281286; EXP PMID:28279354; ISS; IEA; 1 more
- Gabrq: is active in, IBA | located in, IEA; ISS PMID:10804200
- Gabrr1: is active in, IBA | located in, IDA PMID:25422464; IEA; ISO
- Gabrr2: is active in, IBA | located in, EXP PMID:25422464; IEA
- Gap43: is active in, IBA | located in, IDA (part of neurecto-epithelial cell) PMID:16892058; ISS; IEA; ISO
- Gapdh: located in, IDA (part of erythrocyte) PMID:18698006; ISO
- Gas1: is active in, IBA | located in, IDA PMID:10996315; IEA; ISO; ISS PMID:1505026
- Gas2l2: colocalizes with, IDA PMID:23994616; IEA | located in, IEA; ISO
- Gcg: is active in, IDA PMID:30380405
- Gcgr: is active in, IDA PMID:30380405; IBA | located in, ISS; IEA; ISO
- Gde1: is active in, IBA | located in, IMP PMID:18227059; IEA; ISO; ISS PMID:10760272
- Gdpd2: is active in, IDA PMID:19596859; IBA; IEA; ISO | located in, IDA PMID:12933806; IEA
- Gdpd4: is active in, ISS; IEA; ISO | located in, IEA
- Gfra2: is active in, IEA; ISO | located in, IEA
- Gfra4: is active in, IEA; ISO | located in, IEA; ISO
- Gfral: is active in, ISO | located in, IDA PMID:16086688; ISS; IEA; ISO
- Ggnbp1: located in, IDA PMID:15642376
- Ggt1: is active in, IBA | located in, TAS PMID:8566783; ISS; IEA; ISO
- Ggt5: is active in, IBA | located in, IDA PMID:12163373; IEA; ISO
- Gh: located in, IDA (part of embryo) PMID:9144201
- Ghr: is active in, ISO | located in, IDA (part of early embryonic cell (metazoa); part of 2-cell stage embryo) PMID:9144201; TAS; ISS; IEA; 1 more
- Ghrhr: is active in, IBA | located in, IDA PMID:10537133; IEA; ISO
- Gipr: is active in, IDA PMID:17971513; IBA; ISO PMID:9165060 | located in, IEA
- Gja1: located in, IDA PMID:14699011; IDA (part of astrocyte) PMID:15084279; IDA (part of macrophage) PMID:15331634; IDA PMID:17164264; 5 more
- Gja3: located in, IDA (part of primary lens fiber) PMID:9620080; ISS; IEA; ISO
- Gja8 (gap junction protein, alpha 8): located in, EXP PMID:1325220; IDA (part of primary lens fiber) PMID:9620080; ISS; IEA; 1 more
- Gjb1: located in, IDA (part of acinar cell; part of pancreas) PMID:12829745; IEA
- Gjb2: located in, IDA PMID:15692151; EXP PMID:19864490; ISS; IEA; 1 more
- Gjb4: located in, IDA PMID:15692151; IEA
- Gjd4: located in, IDA PMID:15466892; IEA
- Gje1: located in, EXP PMID:18849090; IEA
- Gldn (gliomedin): located in, IDA PMID:17293346; IEA; ISO
- Glg1: located in, EXP PMID:9099943; IEA
- Glp1r: is active in, IDA PMID:25830090; IBA | located in, ISS; IEA; ISO
- Glra1: is active in, IBA | located in, EXP PMID:16672662; IEA; ISS; ISO
- Glra3: is active in, IBA | located in, EXP PMID:20978350; IEA; ISS; ISO
- Glra4: is active in, IBA | located in, IDA PMID:10762330; EXP PMID:22592841; IEA
- Glrb: is active in, IBA | located in, EXP PMID:12809985; ISS; IEA; ISO
- Gna11: is active in, IGI with Gna11 PMID:20440069; IDA PMID:9765251; IEA; ISO | located in, ISS; IEA
- Gnai1: is active in, IDA PMID:36206333; ISO | located in, TAS; ISS; IEA; ISO
- Gnal: located in, EXP PMID:16754875; TAS; IEA
- Gnaq: is active in, IDA PMID:9765251; ISO; ISO PMID:16754659 | located in, EXP PMID:19001095; TAS; IEA; ISO
- Gnas: is active in, IDA PMID:17971513; IDA PMID:9016340 | located in, ISS; IEA; ISO
- Gnaz: is active in, IDA PMID:21220323
- Gnb5: located in, IDA PMID:15897264
- Gopc: located in, IDA PMID:11520064; IEA
- Gp1ba (glycoprotein 1b, alpha polypeptide): is active in, IBA | located in, ISO; IEA; ISS PMID:9410473
- Gp1bb (glycoprotein Ib, beta polypeptide): located in, ISS PMID:9259114
- Gp6 (glycoprotein 6 platelet): is active in, IBA | located in, IDA PMID:10961879; IEA; ISO
- Gpa33: is active in, IBA | located in, IDA PMID:11044613; IEA
- Gpaa1: located in, ISS PMID:9468317
- Gpc3: is active in, IBA | located in, IDA PMID:18343214; IMP PMID:18477453; IEA; ISS; 2 more
- Gpc5: located in, IEA; ISS PMID:9331333
- Gpc6: located in, IEA; ISS PMID:10480909
- Gper1: is active in, IBA | located in, IDA PMID:21149639; IDA PMID:23674134; ISS; IEA; 1 more
- Gpi1: located in, IDA PMID:22179047
- Gpihbp1: is active in, IBA | located in, IDA PMID:12496272; EXP PMID:17403372; EXP PMID:18340083; EXP PMID:20620994; 3 more
- Gpm6a: is active in, IBA | located in, EXP PMID:21714103; ISS; IEA; ISO
- Gpm6b: is active in, IBA | located in, IDA PMID:18581270; IEA
- Gpnmb (glycoprotein (transmembrane) nmb): is active in, IBA | located in, IDA PMID:11114299; IEA
- Gpr132: located in, IEA; ISS PMID:9770487
- Gpr139 (G protein-coupled receptor 139): located in, IC PMID:16378626; IEA
- Gpr146: is active in, IBA; ISO | located in, IDA PMID:30715203; IEA; ISO
- Gpr156: located in, IDA PMID:12591167; IEA; ISO
- Gpr158: is active in, IDA PMID:30546127; IEA; ISO | located in, EXP PMID:22689652; EXP PMID:25792749; IEA; ISO
- Gpr171: is active in, IBA; IEA; ISO | located in, IDA PMID:24043826; EXP PMID:28425495; IEA; ISO
- Gpr174: is active in, IBA; ISO | located in, IC (part of regulatory T cell) PMID:26077720; IEA; ISO
- Gpr176: is active in, IBA | located in, IDA PMID:26882873; IEA
- Gpr179: located in, EXP PMID:22689652; IEA
- Gpr25: is active in, ISS; IBA; IEA; ISO | located in, ISS; IEA
- Gpr27 (G protein-coupled receptor 27): is active in, IBA | located in, IDA PMID:22253604; IEA
- Gpr35: is active in, IBA; ISO | located in, IDA PMID:16754668; IDA PMID:24095869; ISS; IEA; 1 more
- Gpr37l1 (G protein-coupled receptor 37-like 1): is active in, IBA | located in, IDA (part of Bergmann glial cell; part of cerebellum) PMID:24062445; IDA PMID:27072655; IEA; ISO
- Gpr39: is active in, EXP PMID:26375174; IBA | located in, ISS; IEA; ISO
- Gpr50: is active in, IBA | located in, EXP PMID:19699797; EXP PMID:29572483; IEA; ISO
- Gpr75: is active in, IBA | located in, IC PMID:17001303; IEA; ISO
- Gpr83: is active in, IBA | located in, IDA PMID:27117253; IEA
- Gpr85: is active in, IBA | located in, IEA; ISO; ISA PMID:10978537
- Gprc5a: is active in, IBA | located in, IDA PMID:18000218; IEA; ISO
- Gprc5b: is active in, IBA | located in, IDA PMID:20436672; ISS; IEA
- Gprc5d: is active in, IBA | located in, IDA PMID:11311935; IEA
- Gprc6a: is active in, IDA PMID:15816861; IBA | located in, ISS; IEA; ISO
- Gprin1: is active in, IBA | located in, IDA PMID:10480904; TAS; IEA; ISO
- Gpsm3: located in, IDA PMID:23280397
- Gramd1a: is active in, IBA | located in, IDA PMID:30220461; ISS; IEA; ISO
- Gramd1b: is active in, IBA | located in, IDA PMID:30220461; IEA; ISO
- Gramd1c: is active in, IBA | located in, IDA PMID:30220461; IEA
- Grb2: is active in, IBA | located in, IDA PMID:17923684
- Gria1: is active in, IBA | located in, IDA PMID:16606358; IDA PMID:29276473; IEA; ISO
- Gria2: is active in, IBA | located in, IDA PMID:29276473; ISS; IEA; ISO
- Grid2 (glutamate receptor, ionotropic, delta 2): is active in, IBA | located in, IDA PMID:15207857
- Grik2: is active in, IBA | located in, EXP PMID:17620617; IEA; ISO
- Grik3: is active in, IBA | located in, IDA PMID:15805114; EXP PMID:17620617; IEA; ISO
- Grik4: is active in, IBA | located in, EXP PMID:12954862; IEA
- Grik5: colocalizes with, IEA; ISO | is active in, IBA | located in, EXP PMID:12954862; IEA; ISO
- Grin1: is active in, IBA | located in, IDA PMID:12008020; IDA PMID:14602821; IDA PMID:1532151; IDA PMID:8060614; 4 more
- Grin2a: is active in, IBA | located in, EXP PMID:1374164; EXP PMID:28469074; TAS; IEA; 2 more
- Grin2b: is active in, IBA | located in, EXP PMID:1377365; EXP PMID:26912815; TAS; IEA; 2 more

Identifier: GO:0005886
Synonyms: cell membrane; cellular membrane; cytoplasmic membrane; plasmalemma
Parent terms: is a membrane; part of cell periphery
Child terms with annotated genes: cornified envelope (66); immunological synapse (53); phagocytic cup (35); external side of plasma membrane (490); cytoplasmic side of plasma membrane (183); lateral plasma membrane (82); extrinsic component of plasma membrane (131); leading edge membrane (212); cell trailing edge membrane (2); growth cone membrane (9); sarcolemma (186); cell body membrane (41); tetraspanin-enriched microdomain (10); sperm plasma membrane (24); plasma membrane region (1599); plasma membrane protein complex (658); apical plasma membrane urothelial plaque (4)
